TG(24:1(15Z)/22:6(4Z,7Z,10Z,13Z,16Z,19Z)/18:3(6Z,9Z,12Z))
Homo sapiens, Harmonizome dataset HMDB Metabolites of Enzymes

Link: http://www.hmdb.ca/metabolites/HMDB52367
Set type: metabolite
Association: protein-metabolite associations by manual literature curation
Measurement: association by literature curation

Genes (34):
APOA1, APOA4, APOA5, APOB, APOC3, APOE, CD36, CEL, CES1, CETP, CPT1A, CPT1B, CPT2, DGAT1, DGAT2, LIPA, LIPC, LIPE, LIPF, LIPG, LPL, MGLL, MOGAT1, MOGAT2, MOGAT3,
MTTP, P4HB, PLB1, PNLIP, PNLIPRP1, PNLIPRP2, PNPLA3, PNPLA4, SLC27A1
